intracellular manganese ion homeostasis
Candida albicans SC5314, Gene Ontology annotations

A homeostatic process involved in the maintenance of a steady state level of manganese ions within a cell.

Identifier: GO:0030026
Synonyms: cellular manganese ion homeostasis
Parent terms: is a intracellular monoatomic cation homeostasis; is a manganese ion homeostasis
Aspect: biological process
Evidence codes: IBA biological aspect of ancestor

Genes annotated directly: involved in, IBA (5):
CCC1, SMF3, SMF12, SMF11, SMF13
